IRF3 (interferon regulatory factor 3)
Homo sapiens, ChEA3 tissue library, skin

Content: genes co-expressed with the factor in samples of this tissue

Co-expressed genes (300):
RHOT2, TRABD, DUS1L, HSF1, PNKP, FBXL6, TMEM259, SLC75A1, SLC25A39, INTS11, DGKZ, INO80E, ADRM1, RANGAP1, DAZAP1, RABL6, NELFB, PTGES2, PPP1R16A, DCAF15, RNF167, TRAF7, TEPSIN, MRPL4, SYMPK,
CSNK1G2, ARRDC1, TRAF4, HGS, MLF2, ZNF598, GET4, RNF126, PFN1, NDOR1, TRMT1, COASY, ELMO3, SF3A2, KLF16, ZMYND19, GNB2, PACSIN3, STRN4, GPS1, MIB2, DDX54, TBL3, AAMP, PPDPF,
NOC4L, MRPS34, ATP13A2, NEURL4, PELP1, RALY, TUFM, XAB2, FPGS, MED24, PPP1R14B, TELO2, GTPBP6, ARF5, CDC37, CLASRP, COPE, SCRIB, PLCB3, SHKBP1, RPS6KA4, ZNF205, KAT2A, KLC2, SGTA,
NCLN, ANAPC2, MED25, PRKD2, THOP1, STARD3, REXO1, RASSF7, TTLL12, MAP2K2, RPL28, STK11, ATG4B, RBM42, STXBP2, SLC2A4RG, SAMD1, CCDC124, CEP170B, ABCB8, DDRGK1, CAPN1, SLC25A1, SNRPA, AHCY,
PIDD1, HSPBP1, FLII, MTA1, MTA2, PITPNM1, SLC33A2, GTF2H4, NAPRT, MOGS, BAG6, TMEM102, ZNF653, ADAM15, RBM10, KMT2B, NDUFV1, DHX34, SLX9, RBM38, CC2D1A, U2AF2, TSEN54, GSK3A, STUB1,
R3HDM4, KLHL17, RPL8, CHMP1A, DVL1, DPP3, CLUH, EMD, ZFTRAF1, EPHB4, TLE5, MRPL38, WDR18, MICALL2, PSMD3, AKT1S1, ENTR1, CNKSR1, RAB1B, CCDC61, TRMT61A, PPP6R1, IMPDH1, PPP1CA, RELL2,
APEH, PPP1R35, TRIP10, REEP4, BAX, EPS8L2, LSR, SH3BP1, SH2B1, BSG, BAP1, MID1IP1, TRMT2A, SIN3B, TOMM40, FKBP8, STK11IP, GTF3C5, PICK1, MUS81, DOHH, SLC38A5, WASH7P, RNPEP, LYPLA2,
APH1A, MIGA2, ATG4D, BCL2L12, WASH3P, HRAS, FBXL19, E2F4, MRPL12, SSH3, RCE1, PPP4C, HDAC10, CGB7, SART1, SMARCB1, UBE2J2, ERF, FAAP100, SIGMAR1, GIT1, RPS16, RANBP3, PTPA, GLI4,
MAP2K7, SHARPIN, TRAP1, RUSC1, CDH24, CAPN15, PRMT1, PFKL, NSMF, RPLP1, CTDNEP1, SIRT6, KATNB1, ARHGEF1, FAU, CDK16, LMNTD2, SNRNP70, GRK2, LSM4, RTN4R, AKAP8L, PTOV1, SPNS1, MVB12A,
RFNG, PDAP1, CBLC, CIZ1, TOP1MT, ALYREF, ATXN2L, SOX15, GPR137, ZDHHC18, GIPC1, PAQR4, VARS1, TRIM28, RAD23A, CRTC2, SNRPB, ATAD3A, SLC52A2, ZC3H3, C1orf159, CTU2, QTRT1, SH3GLB2, OPLAH,
PYCR2, HOMER3, UBE2M, CTB-50L17.10, TRIP6, ARHGEF16, PTBP1, PKMYT1, GRK6, ZNF787, SH3GL1, DYNC2I2, DDR1, ARHGDIA, EIF5A, WDR5, GFER, CPSF1, NPEPL1, VASP, PPAN, PRR22, MBD3, UBALD1, MAEA,
AGAP3, MVD, CDC34, PMPCA, LRRC45, GTF2F1, CFL1, CXXC1, LIME1, PCNX3, SRRT, ARFGAP1, XRCC3, NOC2L, AGRN, THOC6, TSPAN17, SREBF2, CD2BP2, FSCN1, CDK10, ZMIZ2, PRKCSH, FASTK, TPRN
